Organism: Rattus norvegicus
Source: Gene Ontology annotations
Aspect: biological process
Evidence codes: IBA biological aspect of ancestor; IEA electronic annotation; IMP mutant phenotype; ISO sequence orthology

Genes annotated directly (7):
- Abcb1a (ATP binding cassette subfamily B member 1A): involved in, IMP PMID:22049154
- Adgrg6 (adhesion G protein-coupled receptor G6): involved in, ISO
- Lrp5 (LDL receptor related protein 5): acts upstream of or within, ISO | involved in, IEA
- Lrp6 (LDL receptor related protein 6): acts upstream of or within, ISO | involved in, IEA
- Lsr (lipolysis stimulated lipoprotein receptor): involved in, IBA; IEA; ISO
- Mfsd2a (MFSD2 lysolipid transporter A, lysophospholipid): involved in, ISO
- Tnfrsf1a (TNF receptor superfamily member 1A): involved in, ISO

Genes annotated directly: acts upstream of or within, ISO (6):
- Bpgm (bisphosphoglycerate mutase)
- Ctnnb1 (catenin beta 1)
- Fzd4 (frizzled class receptor 4)
- Ndp (norrin cystine knot growth factor NDP)
- Vps4b (vacuolar protein sorting 4 homolog B)
- Wnt7a (Wnt family member 7A)

Shown not to apply (1):
- Mfsd2a : involved in, ISO

Further genes annotated to more specific terms (5):
- Abcb1b (ATP-binding cassette, sub-family B member 1B)
- Cldn3 (claudin 3)
- Dmd (dystrophin)
- Foxp3 (forkhead box P3)
- Mxra8 (matrix remodeling associated 8)

GO term: establishment of blood-brain barrier
Establishment of the barrier between the blood and the brain. The cells in the brain are packed tightly together preventing the passage of most molecules from the blood into the brain. Only lipid soluble molecules or those that are actively transported can pass through the blood-brain barrier.
Identifier: GO:0060856
Synonyms: establishment of BBB; establishment of blood/brain barrier
Parent terms: is a cell development; part of central nervous system development
Child terms with annotated genes: establishment of endothelial blood-brain barrier (3); establishment of glial blood-brain barrier (2)
